Mast cells, Yolk sac
Homo sapiens, singleCellBase

Papers: Deciphering human macrophage development at single-cell resolution
Tissue: Yolk sac

Markers, PMID 32499656 (2):
- CMA1 (chymase 1)
- CPA3 (carboxypeptidase A3)
